Organism: Homo sapiens
Source: Human Phenotype Ontology gene annotations

Genes with this phenotype in their diseases (3):
- CNTNAP2 (contactin associated protein 2): cortical dysplasia-focal epilepsy syndrome (OMIM:610042); CNTNAP2-related developmental and epileptic encephalopathy (ORPHA:163681, frequent)
- GRN (granulin precursor): GRN-related frontotemporal lobar degeneration with Tdp43 inclusions (OMIM:607485)
- MECP2 (methyl-CpG binding protein 2): Rett syndrome (ORPHA:778, very frequent)

Phenotype: Progressive language deterioration
Progressive loss of previously present language abilities.
Identifier: HP:0007064
Parent terms: is a Progressive neurologic deterioration
